Organism: Homo sapiens
Source: Harmonizome dataset HPO Gene-Disease Associations
Set type: phenotype
Association: gene-phenotype associations by mapping disease genes to disease phenotypes
Measurement: association by data aggregation

Genes (3):
TSC1 PTEN TSC2

Gene list: shagreen patch
A plaque representing a connective-tissue nevus. Connective tissue naevi are uncommon skin lesions that occur when the deeper layers of the skin do not develop correctly or the components of these layers occur in the wrong proportion. Shagreen patches are oval-shaped and nevoid, skin-colored or occasionally pigmented, smooth or crinkled, The word shagreen refers to a type of roughened untanned leather. (Human Phenotype Ontology, HP_0009721)
Link: http://compbio.charite.de/hpoweb/showterm?id=HP:0009721
